DMS273 LUNG TenPx06
Homo sapiens, Enrichr library CCLE Proteomics 2020

Set type: proteins with high abundance in a cell line or tissue by mass spectrometry
Resource: https://portals.broadinstitute.org/ccle

Genes (650):
U2AF1, GINS1, LRRC47, SETDB1, GMPS, BCL7B, MRPL43, MEX3A, BLMH, TSEN54, TAF10, IMPDH1, ANKHD1, FANCL, MIOS, GNAO1, EXOSC5, GOLPH3L, XYLT1, SLC6A11, ZSCAN12, CASZ1, ZNF219, USP42, GKAP1,
WHRN, RNPS1, UCHL5, GTF2A2, FHL1, LUC7L3, TCERG1, SOX5, ACTG1, GRM5, GIGYF1, FNBP4, ELOB, CENPH, CFL2, TRMT5, PGAM2, CCM2, MAP3K20, ASGR2, HGF, NSMCE4A, GPSM1, KIAA1549L, METTL5,
CEP104, UTY, RBM22, SCNM1, PSMD10, RAD51C, RLIM, RPP25L, DMGDH, TRAF5, ARL14EP, GPSM2, HNRNPA2B1, ANGPTL3, MRPS22, ACTL6A, ABITRAM, APRT, UBN2, GART, GLO1, CHAF1B, DTYMK, RUVBL2, DNAJC14,
EXOSC2, MIB2, PHF6, METTL3, ADCY10, NAPA, PSMA5, SNAPC2, GABPB2, ZNF418, CHAMP1, ZRANB2, MLX, SRM, GRPEL2, NUCKS1, TCEAL3, SLC47A1, PFN2, FTO, ARMC1, SYP, PGM5, MXRA5, EMX1,
CFAP97, MLIP, CLIC2, PRPS1, CDK16, PDCD4, EXOSC6, ILRUN, HMGXB4, POLL, PLEKHB1, POLR1G, SMAP2, GINS4, RFX5, NOP10, SRSF2, SCAF4, RBM41, RBBP7, POLR3H, MPHOSPH10, TOMM34, PCDH12, LYSMD2,
MIB1, SRSF7, LRRIQ1, RBM8A, MRPS18B, DLX2, ZHX3, TXNL4B, ARL6, HAUS8, PABIR2, RABGEF1, WDR89, ELOA, SMAD4, SOD1, PFDN2, SKA2, PSMA1, LRRC20, ERI3, RBMX2, TIAL1, MSL1, HSF2,
COX11, PPT1, ELP5, PCDH18, XTBD1, ECI2, TRNT1, THOC7, SYNCRIP, CLSTN2, CNOT4, TRPM2, GLCCI1, GINS3, NACA4P, CAP1, PLEKHH3, WDR53, AKIRIN1, EIF5A, SSU72, CXCR4, RABEP2, PCBP3, KLHL26,
CECR2, CFAP36, PLA2G12B, IK, TRIT1, TSEN15, ATG4A, DNTTIP2, RSRC1, PABPC4, ELAVL4, SCAF1, LSM7, STYXL2, FRA10AC1, FAN1, GTF2E1, ARNT, FABP3, RACK1, RLF, CC2D2A, ST18, PPIE, DDI2,
ARGLU1, GEMIN7, ZMAT2, IFT54, NUDT1, ZIC5, RAD54L, TCF12, PIP5K1C, RP9, APC2, RPSA, GEMIN8, MSI1, SERGEF, ASNSD1, LRRC17, FGD5, SSBP1, IFT46, NAA50, ABTB1, NUCLEOLIN, C10orf71, SPARCL1,
BRMS1L, TRMT112, SUPT20H, SRSF11, TLK1, NTMT1, RFXANK, NKAP, UBALD1, ATP2B2, HNRNPC, PIN4, TSHZ2, KTI12, TGFB3, CPLANE1, LSM6, CHMP3, PPIL1, ANGPTL2, BCL7A, AGAP3, RUVBL1, RABEPK, UIMC1,
SRRM2, NLE1, GEMIN2, ICAM5, SHOC2, DNAJC24, PI4KB, NFYC, BTG3, EIF4H, TATDN3, STEEP1, ATIC, PURG, BIRC7, MED4, DNAAF10, DPH5, CEP350, NDUFAF1, DZIP3, KCTD16, FAM50A, MINDY4, LTV1,
PIP5K1A, MFAP1, UBXN7, XRCC1, SKA1, TCHP, ANGEL2, ACTR5, FBXW9, HSPBAP1, PSG3, SLC25A37, PURB, PDAP1, SALL2, SRSF4, PPM1G, TAF9, CAPN13, ENSA, POLR3G, CEP57L1, LYSMD1, LSM12, TSEN34,
DNAH6, ZNF507, IFT57, WDR5, LIPG, DNAJA2, DDX3X, CDX1, PCK1, KDM3B, RBM33, PRCC, KHDC4, ATF4, POC5, PPM1K, THOC3, DDX41, LPL, KATNB1, CDCA7L, MSL2, PIGQ, RIOX2, SBDS,
HAUS1, IAH1, GAP43, MRPS26, WDR54, NAA10, NAF1, SPICE1, TARS2, CLASRP, ELOVL2, EIF1AX, SPRR1A, CDK12, COL23A1, PNP, UNK, NIT2, ZNF521, IQCB1, PEG3, CEACAM7, MYCBP, GATAD2B, EIF3I,
TXLNG, CAAP1, YARS1, GARS1, MLXIP, SREK1, LSM2, H2AB2, DCDC1, CYCS, CBX2, SETD7, PHF21A, RRP15, NYNRIN, CDH7, SNRNP70, CBFA2T2, MIA, PASK, CRYBG3, MINDY1, SRF, LSM4, AKAP7,
PNISR, RPRD1A, STK26, RBM39, RSRC2, RBFA, HDDC2, GUK1, FKBP14, CDON, GPRIN1, ZBTB33, DCHS2, IFT52, STARD4, TRIM9, JADE3, SNRPB, SUPT7L, PALS2, DNLZ, CELF1, POU3F3, PAX3, UMPS,
AKAP4, SMAD5, PNN, TMED8, COMMD6, WDR19, FAM133B, DUSP14, UCK2, MAD2L2, GRB14, TCF4, KATNA1, PRPF40A, ANAPC10, TBP, HAUS3, MKRN2, CAMKK1, PTPN21, NMRAL1, BTN3A1, CLNS1A, CIRSR, NUP42,
ILKAP, INHBE, TUBA4A, RCOR2, TP53I11, NOLC1, SESN3, GSPT1, MDH2, ZCCHC10, ELAVL1, SH3GL2, EBF1, RPAIN, PPAT, SOWAHC, RHBDD1, HPRT1, NDUFAF2, FAAP20, GGCT, STMN1, SKIC8, CDC40, CDK4,
PUDP, SARM1, DNAJC8, DNAH2, EEFSEC, MNS1, ZNF687, ZRSR2, PEF1, PSMC2, NANP, MMACHC, CHERP, TAF11, KLF16, GCA, RNF166, NAA38, CCDC43, SEPTIN4, RERE, SCML2, SCMH1, THYN1, RCAN1,
C5orf22, FIGNL1, SYCE1, ELAPOR2, SLC9A3, TFDP2, ISY1, DNAJC7, TBCC, PPP1R8, LSM3, TNIP2, MED8, ADO, NCK1, SRSF8, GIT1, SMN1, IKZF5, MAD2L1, ADAT2, HDAC2, SRP9, CTPS1, BCLAF1,
RAVER2, SASS6, MYC, FAAP24, THBS4, CWC27, NEUROD1, GTF2F2, MPHOSPH6, UBAC1, RWDD4, LRATD1, ARIH2, UBE3D, NR2C1, ANP32A, QTRT1, BICRA, CPNE6, IFT43, BRD2, NCBP2, ZNF746, BCL2L2, ACTR6,
RFC4, CEP63, JMY, POLR2L, YWHAG, SNRPG, CHAC2, SAFB, FAF1, CRCP, ITGA7, EIF2D, MAP7D3, CETN3, CHI3L1, PUS7, ABCA10, RBM17, STON2, IRAK1, ZC3H18, SAP30BP, NUP54, ADAMTSL1, DACH1,
NPM3, PM20D2, MAPT, RYK, BHLHE41, MUC2, GAREM1, RBM10, ENOX1, YTHDF2, FOXO1, PAX6, NEURL4, FHIT, NUMBL, E2F6, COPRS, ZNF346, AKR7A2, IFT74, MPHOSPH9, NOTCH2NLA, USP9Y, METTL4, PSMB9,
IGLC2, CACNA2D2, ORC6, CEP97, EXOSC1, TFAP4, PAPSS1, POLR2I, POLR3E, IL36G, POLR1C, POLR2H, CEP83, SEPTIN3, TYW3, PTMA, GTF2A1, HNRNPL, RPL12, TRA2B, EIF2B3, POLR3F, SRSF10, FAM50B, RRAGD,
HDHD2, ADRM1, SNRNP27, DONSON, WNT16, ADCY3, POLR2E, DPH6, DDHD1, N4BP2L2, PRUNE1, ALKBH4, IFT80, CES3, PRPS2, CAMKV, PSIP1, ZKSCAN5, HDAC8, BOD1, CEP290, NFIA, PLA2G6, PROSER1, TENM1,
ARL6IP4, PCOLCE2, DDX5, FAM9C, SEPTIN7, PPM1E, DPYD, TYRP1, MRM1, DHRS11, RFXAP, HCFC1, HAPSTR1, PSMG3, DPF3, XIAP, PPP1R3A, EIF5, TAB1, POLR3D, DPH2, ACYP1, CFDP1, METTL6, FKBP5
